# MTERF1 (mitochondrial transcription termination factor 1)

Organism: Homo sapiens
Source: ChEA3 tissue library, lung
Content: genes co-expressed with the factor in samples of this tissue

Co-expressed genes (299):
RAD51B, SRFBP1, WDR89, ORC3, OSGEPL1, INTS4, MCPH1, RP11-504P24.3, PMS2, CHM, BMS1P1, SYNJ2BP-COX16, UTP15, BMS1, PTRH2, UBXN8, TPM3P9, ASCC1, GTPBP10, TASP1, LINC01347, NBPF1, HIBCH, COA1, SSBP1,
NOL10, PRIM2, POLR1HASP, PMS2P7, TEX10, NUP37, KCNJ13, ERCC8, FASTKD2, DUXAP9, NOL11, DDX18, FIRRM, NUP35, RXYLT1, RP11-111F5.5, ANKRD20A5P, BMS1P2, NOL8, PRMT3, TATDN1, FRG1HP, DNAJC24, GTF2E1, NPM1P29,
DNAH14, ATR, TANGO6, TMEM209, CMSS1, GEN1, SLC71A3P, CENPN, IMPA1, EDRF1, DUS2, ZNF480, ZNF678, NCBP1, USP45, DNAJC2, PUM3, TMEM161B, ARHGAP11B, RP11-301M17.1, MRPL3, ERVK3-1, FASTKD1, MNAT1, DCAF4,
TXNDC9, AC027612.6, AC092835.2, OTUD6B, NIFK, ALG10, RP11-381O7.3, MMAA, RP11-849H4.2, ANAPC1, TDP1, SUGT1P3, HSPA14, ZNF518A, WDR12, DPH6, RP11-347C12.1, FAM182B, GPHRA, STXBP4, SMG1P6, EEF1E1, ZNF571, THOC2, RP3-454G6.2,
CASP8AP2, LLPH, FAM133B, PMM2, FBXO22, TAMM41, RP11-453N18.1, THADA, PUS7L, METTL8, ALG6, CEP295, TAF1B, XRCC2, ANKEF1, WRN, SUGT1, LINC00680, HELLS, GCFC2, DDX10, ARMCX5, ZNHIT6, NOL12, FARSB,
VMA12, BMS1P4, ARMH4, ERCC6L2, MRPS30, DBF4, UBE2L3, LCORL, NKAPP1, METTL6, NDUFAF7, TTI1, DET1, ULK4, RTTN, HLA-L, C14orf93, TTC23, ZNF845, SUB1, TSLIG1, NAA25, CEP128, PLG, DPH5,
AFG1L, TMEM138, AC024560.3, TRMT5, GPATCH2L, KNOP1, POFUT3, KNTC1, AFG2A, MRPL30, TMEM260, TAF1A, PTTG1, MPHOSPH10, TSTD3P, SMIM8, GTF2IP12, CLNS1A, MIX23P1, GPN1, DCAF13, HEATR1, FTCDNL1, FAM86C1P, BMS1P22,
TTC5, L3HYPDH, UGGT2, SPICE1, RP11-43F13.1, R3HDM1, SLIRP, ADAM20, CWC22, BRCA2, NSUN6, NIT2, CREB1, FANCC, RPF2, SHPRH, DHX57, CEP152, PIGF, MRPL42, UMPS, MRPL19, AIMP2, GUSBP1, ZBTB32,
RP3-449O17.1, YIPF5, THAP6, SETMAR, KIF27, CYCS, ERVFRD-1, TUNAR, ORC5, ELOC, DNTTIP2, ZNF717, NOTCH2NLA, SRBD1, PFN1P2, ZNF550, CC2D2B, RIF1, CCDC138, ZNF773, CCDC148, AC144568.4, ZNF280C, ZNF718, GTF2H2C,
ALG11, PRPF18, PARGP1, CHAC2, ZNF780A, CCDC66, ZNF92, ZNF417, CHRFAM7A, TMEM69, FANCM, NAA35, DDX52, LIN7C, PRPF40A, IFT38, SHQ1, PATE3, ZNF140, FAM151B, AGK, SPDYE5, FER, MIPEPP3, TUBBP5,
PAK1IP1, KIF18A, GTF3C3, GOSR1, PPAT, ANKRD36, BICD1, ZNF761, PSMG4, RNF32, TTC6, MCM9, SUV39H2, ANKRD26, MAIP1, ZBTB35, AP3S2, AC108938.5, CHMP1B2P, VPS13B, CWC15, UHRF2P1, ENO4, RP5-1063M23.3, METTL25,
SULT1C5P, ZNF107, TRMT11, EIF4E, SBF2, TUBA1C, PFDN4, CHURC1, TEFM, ZNF280D, UCHL3, NUP43, EXOSC3, ZC3HC1, MED8, ANKRD18B, RP5-874C20.8, CCDC150, CR848007.2, SIRT5, ESCO1, PIK3R4, RP11-613C6.4, RAD54B
